Factor: WWTR1 (WW domain containing transcription regulator 1)
Species: Homo sapiens
Database: ChIP-Atlas target genes
Method: ChIP-seq peaks within 1 kb of the transcription start site, averaged over public experiments; at most 1,000 genes are listed

Genes ranked by mean peak score (1000):
NDUFS7, STX16, NUF2, RBBP5, DMAP1, MTBP, MRPL13, RRP15, IPO4, FRA10AC1, EIF3F, DSTYK, GALK2, COPS2, PIH1D2, NKAPD1, NME1-NME2, NME1, UBE3B, ITGB3BP, EFCAB7, ZNF408, ARHGAP1, PRRG2, NOSIP,
ZDHHC6, VTI1A, ZBTB45, NDUFB3, HYCC2, C18orf63, SSBP1, ALG10B, PEX3, ADAT2, KLHL20, SUPT7L, SLC4A1AP, RPS7, DCAF10, USP30, INTS12, GSTCD, TOP3B, SUGCT, MPLKIP, TOR1AIP1, GTF3C3, TATDN3, NSL1,
NSA2, GFM2, MRPL44, SNAP47, JMJD4, DCP1A, STX18, REXO4, MRPL21, IGHMBP2, PSMF1, IFTAP, WDR11, GTF2H4, GOLGA3, DRG2, MED23, ZNF165, TBC1D19, INO80B, CCDC97, MRPL1, ARHGEF17, WDR83OS, WDR83,
WDR36, WDR24, NDUFS3, KBTBD4, YJU2, COX16, SLC39A3, C17orf75, AAR2, VPS13B, CCAR2, SMG8, RTTN, RBM28, TNPO3, NR1H2, TMEM242, TMEM101, NEBL, MRPS31, CSTPP1, MITD1, SERTAD2, ADPRHL1, BRF2,
VPS52, RPS18, UTP3, THEM4, SAR1B, BMS1, SMG7, ZER1, DDX1, AP3S2, IFT56, ZMPSTE24, SEC13, PCID2, CUL4A, NOL8, HEMK1, CENPP, MRPL16, SF3A3, ISY1-RAB43, ISY1, TACO1, NOP16, HIGD2A,
BBS1, DPY19L4, TSLIG3B, VPS25, EIF1AD, BANF1, TUT1, SEC22B, COPS7B, PEMT, INTS5, TTC4, RPL29, MTMR9, DHX33, TMEM222, GTF3C5, AURKAIP1, GTF2H2C_2, RFXANK, BORCS8, GTF2H2C, PPIP5K2, GIN1, NUP107,
CSTF2T, MRPL3, EIF2D, CDK5RAP1, MNAT1, UQCC6, COMMD2, TMEM41A, ALKBH3, SLC44A1, TEFM, RTEL1, C18orf21, CPPED1, SLX9, RIOK3, ANKRD1, ZNF461, NR1H3, ACP2, GTF2H2, AMOTL2, MAN2C1, TRIP4, PTPN14,
TIMM9, KIAA0586, NKAP, CCN2, RAD54L2, MRPL48, NUP54, USPL1, HMGB1, LSG1, AQR, SLC33A1, NDUFAF1, TRDMT1, ZNF205, LATS2, NOL12, MRPL40, HIRA, METTL9, MYL12B, KRR1, SNRPD3, GUCD1, SENP1,
PFKM, ZSCAN22, ALG10, SLC24A1, INTS14, DACT2, MKRN2, MPHOSPH10, MCEE, PIGL, EDC4, TRUB2, COQ4, PLEKHM3, COA6, YIPF2, TIMM29, FEM1B, SNRPB, SFTPD, WWC2, TMEM69, MRPS18C, HELQ, NDUFC2-KCTD14,
NDUFC2, CCNC, SEH1L, OTUD7B, RNF6, ANAPC5, PSMG3, PDCD6, ZNF791, ZNF490, CGGBP1, C3orf38, ZNF579, NMNAT1, LZIC, STOML2, RUVBL1, DNAJC2, DNAJC25-GNG10, DNAJC25, UBA5, ACAD11, HDAC8, CFAP298-TCP10L, CFAP298,
MRPL39, HUS1, SLC35A3, ITGB2, COPS4, MAF1, MCAT, MTIF2, LMAN2, PHB2, ZNF581, LAS1L, SCAND1, SF3B6, FAM228B, TVP23B, DUS1L, MRPL58, TYW1B, TSEN15, H1-2, FAM227B, DTWD1, FSCN1, GTPBP3,
ZMYND11, ZNF668, ZNF646, DNAJC24, DCDC1, MBTPS2, TDP2, ACOT13, PUS10, PEX13, ZNF391, RPL37, EXD2, KCTD5, JRK, HNRNPA1L2, STARD3, NUDT5, CDC123, AGK, TMA16, SBDS, EEF1AKMT4-ECE2, EEF1AKMT4, ALG3,
NXT2, TXN2, PCDHA12, NUDCD3, MEIG1, SLC25A21, LTN1, ZNF846, GFOD1, MTR, TSPAN4, PPIL1, PPIL3, NIF3L1, PTCHD4, EIF5A2, IL16, MTRNR2L8, VPS45, TYW1, ANKRD40, C10orf88, COQ3, RILPL1, SREK1IP1,
CWC27, FBXW8, CHCHD2, PTPRM, RAB18, MTRF1, SCNN1A, LTBR, EEFSEC, MRPS34, EME2, PHKA2, SKA2, PRR11, NFKBIL1, ATP6V1G2, ACBD6, UFC1, SELENOH, TIGD2, RPS20, FANCM, DPP9, S100A12, ABL2,
SLC25A53, ZBTB11, KIF22, FBXL18, MTRNR2L2, CRY1, VEPH1, CDC16, MTOR, GRPEL2, ZNF570, ZNF569, PKP4, OPA1, POLR3B, TUBGCP3, CYREN, NOXA1, TSPAN10, NPLOC4, SRI, ZNF561, BANP, H4C8, PCYT1A,
ZSCAN9, MCC, SEC16B, PI3, CARD8, FBXO22, TMEM68, TGS1, CPSF1, SLC39A13, B4GALT7, ZNF770, LCN2, ZC3HC1, TEAD1, DPAGT1, DIAPH1, HDAC7, GEMIN7, BCL9L, DPM3, BCAR3, SEC11A, C8orf33, H3C2,
H2AC4, RNF43, TIGD1, EIF4E2, OGFOD2, FKBP9, NVL, TEX12, SH3BP4, NNMT, ERI1, TRMU, WTIP, MED18, PRR5L, OSMR, EHBP1, SLC12A4, NDUFA12, LRP6, S100A2, BLOC1S6, TEDC1, KIF23, WDR25,
WARS1, LIG4, ABHD13, CCN1, KRT80, TXNDC9, EIF5B, POC1A, POC1B-GALNT4, NSFL1C, YBEY, MCM3AP, TMEM128, MXRA8, EDAR, ELOVL3, ZNF839, NBR1, NSUN4, PKD1L2, LGALSL, RSPH3, GABPA, ATP5PF, AVPI1,
SLFN12, MTHFD2L, EMC4, RNASE7, NUP153, CDK19, AMD1, NTF4, DIS3L, PUM3, EXOSC4, MALSU1, SNX24, SDHAF3, COL12A1, TMEM129, TACC3, ZNF623, SYDE1, LSM5, TBC1D13, ITPK1, NAA50, ATP6V1A, TEX2,
IPPK, PLEKHG2, SLC11A2, NAA20, METTL25B, ISG20L2, SULT1E1, PPP1R11, MAP3K7CL, VWA8, RAPGEF2, TRAK1, ANXA8L1, MRPS24, NEU3, MGAT4A, TM4SF20, ANXA8, ILF2, ERCC6L2, ALOXE3, POLG, GINS1, PHACTR4, ADIPOR1,
RGPD2, RGPD1, OPN3, CHML, DST, MTMR4, TSSC4, AXL, LUC7L2, FMC1-LUC7L2, FMC1, PSD, PRKCI, RPL27, CCDC107, RRAS, KNL1, DAW1, JPH2, PSMD11, DUSP6, VKORC1L1, RNF39, ZNF596, MYL12A,
ATAD2, RAB11A, TRIP6, SARS2, MRPS12, LCA5, FBXO31, SLC41A3, PRSS27, TJP2, PRPF18, LTA4H, CFAP418, SMARCC2, DHX30, PFKFB3, TBC1D22A, AJUBA, PTP4A1, MINDY4, UEVLD, TMEM9, CIB4, KNSTRN, TIGD6,
HMGXB3, VMA12, POLDIP2, GALNT4, MLEC, DCT, ZC3H11A, METTL6, EAF1, CSTA, SYT8, PRMT5, RBM17, PAPLN, AGTRAP, HSPA6, NOCT, SH3TC2, GSDMC, SRP19, FGF1, MRPL24, DDT, NLRP3, VPS9D1,
STMP1, IGF2BP2, UBIAD1, NFYC, FLOT2, SYDE2, SSR3, ARLN, NCAPD2, MRPL51, UQCC1, WDPCP, MDH1, CALD1, PGC, ERBB2, ZNF384, KNTC1, GPR39, OSGEPL1, DNAJB12, KLHL38, DAGLB, COQ8B, YIPF3,
POLR1C, TMEM139, DNAJB4, EIF3M, THAP10, LRRC49, SNRNP200, MUSK, LRRC8A, KYAT1, SDAD1, TMEM265, KCTD11, PRORP, PPP2R3C, SACM1L, HRCT1, GLIPR1L1, GSTA4, SET, RAB30, ECT2, CELSR3, DDTL, TIA1,
SH2D5, MYNN, RCAN1, SLC8A1, METTL26, MREG, AGAP3, MSANTD3, RARS1, NCOA7, MFAP3, FAM114A2, CD59, COTL1, CCDC12, MED16, SLPI, RPL6, PTPN11, POLR3E, ZFHX3, NCOA3, C3, RPS29, B4GAT1,
ULK2, MPDU1, LOC100996842, ZNF181, CEP170B, RHOBTB2, HPD, TUFM, SH2B1, DUSP3, ATF6, MSLN, ZKSCAN4, PYURF, PIGY, HERC3, ZBTB38, ABLIM1, SERTAD4, POLR1B, ZNF670, MAP1B, ZNF669, DMPK, KRT8,
DDX5, HMGN4, RAB11FIP3, C1S, EID2, TEAD4, SDR39U1, CPA4, EBNA1BP2, CFAP57, NPTN, TTC7A, C1orf226, SIRAL2, RFX7, PLEC, TMEM52B, SPAG8, LASP1, PDCD1LG2, DDX18, GSE1, ZNF768, ARMC1, C5AR1,
MRPS22, MT2A, FSTL3, TAX1BP3, EMC6, SRSF2, MFSD11, TNFRSF12A, DMKN, WBP4, ELF1, ZNF549, S100A3, MICAL2, PSME3, CAVIN1, ETS1, TTC39C, TMEM259, HSBP1L1, DIAPH3, RAP1A, MIEF2, FLII, TMF1,
SLC39A1, KRT17, VGLL4, HSPB2, CRYAB, LDB1, LGALS8, SLC7A6, KRT13, PSMC2, WBP1L, ZNF195, VIPAS39, C6orf132, AHSA1, TMIE, ALS2CL, SHF, ZNF410, HRH1, TK1, ZNF221, PPP1R13L, POLR1G, PRR3,
GNL1, FAM186A, COL21A1, ZNF558, SLC45A4, RNF144B, DNAAF11, CCDC57, KANK1, PARP2, COXFA4, MCFD2, SRBD1, CCNT1, CAPN2, ZNF169, C16orf46, PPEF1, FAP, TES, LYZL2, ATG5, FBXW11, CLU, DDAH1,
BCAM, DYRK1A, FBXO38, PLEKHG4, RXRA, PPIL2, LHX4, RNF220, BIN1, NLRP1, YOD1, PGAP3, PFKFB2, MGAT5B, AHNAK, TNFAIP1, IFT20, SPECC1, MED20, BYSL, CALHM5, RNF19A, VPS16, PCED1A, DENND1B,
ARL6IP4, YY1, ZNF562, SUGT1, C5orf46, CAPN8, LAMB3, GORASP2, SIRT3, PSMD13, YJU2B, ZNF197, C6orf89, APEH, PDE6D, ERCC1, MAP2K3, LY6K, NEDD4, SLC50A1, CFAP54, TPD52L2, TAGLN, PARP11, ALDH3A2,
PIWIL2, TTC14, FMN1, TTLL12, PDCD6IP, PYROXD2, ATF3, ITSN1, CRYZL1, CLCF1, ANXA3, TMEM40, ITGB1, NIPBL, CYBRD1, CST6, NPAS4, SLC1A5, FAM168A, SNRPC, CCL20, MAML1, MAN1C1, TPRKB, KPLCE,
SNCG, TRIM5, FBXW2, SACK1A, GEMIN2, MICA, SYT12, MAFF, TMPRSS3, NELFB, GOSR2, IFI16, PRKAB1, THBS1, PPP6R3, USP2, ZNF106, TDG, ZHX3, EIF2B5, MTMR2, PDCD2, CCK, ZCWPW2, AZI2,
TYSND1, IL33R, ZNF564, KRTAP2-3, CCDC198, NEMF, MARK3, CTDSP2, RIN2, USE1, PICALM, CHST15, BTG2, GRHL3, MUC1, JDP2, RNASE4, ANG, SYBU, PLS1, CADM3, UBXN4, CCDC22, REV3L, HMBOX1,
GFM1, SIX5, GLRX, CSNK1A1, CAVIN3, PPP1R15A, ZSCAN12, CTNNAL1, IFRD1, CFB, TMEM37, BCAT2, NPIPB13, LOC102723360, RBMXL1, MGST3, KYAT3, TRAPPC4, RPS25, SNRPE, MYBL1, TAF12, ST3GAL4, ZNF226, SRFBP1,
TM9SF3, STYXL1, SMNDC1, KCTD3, PHACTR1, NT5C2, AP2M1, CLK3, SMUG1, CASP4, P4HTM, MST1, SPATA6L, PLPP6, NAB2, PTPRF, SIRT4, SPOP, C4orf36, SERPINB7, CCDC38, AMDHD1, HCFC1, CTDSPL2, FZD7,
ZSCAN25, PIBF1, DIS3, TMEM160, PTGR2, PPP5D1P, LAMB2, CALM3, RTN4, SNRPD1, SBF2, HSD11B1, RFC2, NAT2, CLTB, TUT7, NR4A1, NDE1, TRAPPC3, HSPA4L, GIPC1, ANXA2, MVB12A, MRM1, TMEM200B,
SMIM19, SLC20A2, ARHGAP24, NXNL2, MOB1A, B3GAT3, IFI44L, CLOCK, ZNF497, ZNF622, GGPS1, ARID4B, CACYBP, IL6R, KIF1B, TMCC1, PRKAG2, PODNL1, CYP4F11, ARRB2, HDAC9, FRMD6, ADGRE2, ZSWIM2, WHR1
